Relations of Homo sapiens TSTD2 in MSigDB transcription factor motif sets, through Pathway Commons

TSTD2 has its expression controlled by E2F1; ELK1; GABPA; GABPB2; NRF1.